Organism: Homo sapiens
Source: DisGeNET, curated associations
Class: Disease or Syndrome

Associated genes (30):
- PRKN (parkin RBR E3 ubiquitin protein ligase): score 0.59; CTD, GENOMICS_ENGLAND; 10 papers
- TH (tyrosine hydroxylase): score 0.33; CTD; 2 papers
- ATP13A2 (ATPase cation transporting 13A2): score 0.33; CTD; 1 papers
- SYNJ1 (synaptojanin 1): score 0.32; GENOMICS_ENGLAND; 4 papers
- PINK1 (PTEN induced kinase 1): score 0.32; CTD; 6 papers
- FBXO7 (F-box protein 7): score 0.31; GENOMICS_ENGLAND; 1 papers
- PARP1 (poly(ADP-ribose) polymerase 1): score 0.30; CTD; 1 papers
- ALDH1A1 (aldehyde dehydrogenase 1 family member A1): score 0.30; CTD; 1 papers
- ATP1A3 (ATPase Na+/K+ transporting subunit alpha 3): score 0.30; CTD; 1 papers
- DCTN1 (dynactin subunit 1): score 0.30; CTD; 1 papers
- DDC (dopa decarboxylase): score 0.30; CTD; 1 papers
- DRD2 (dopamine receptor D2): score 0.30; CTD; 3 papers
- GBA1 (glucosylceramidase beta 1): score 0.30; CTD; 1 papers
- GDNF (glial cell derived neurotrophic factor): score 0.30; CTD; 2 papers
- GSR (glutathione-disulfide reductase): score 0.30; CTD; 1 papers
- MAPT (microtubule associated protein tau): score 0.30; CTD; 2 papers
- NGF (nerve growth factor): score 0.30; CTD; 1 papers
- PDYN (prodynorphin): score 0.30; CTD; 1 papers
- PNOC (prepronociceptin): score 0.30; CTD; 1 papers
- POLG (DNA polymerase gamma, catalytic subunit): score 0.30; CTD; 1 papers
- PRKCD (protein kinase C delta): score 0.30; CTD; 1 papers
- PRL (prolactin): score 0.30; CTD; 1 papers
- SLC18A2 (solute carrier family 18 member A2): score 0.30; CTD; 1 papers
- SNCA (synuclein alpha): score 0.30; CTD; 9 papers
- PRKRA (protein activator of interferon induced protein kinase EIF2AK2): score 0.30; CTD; 1 papers
- ALDH1A2 (aldehyde dehydrogenase 1 family member A2): score 0.30; CTD; 1 papers
- PARK7 (Parkinsonism associated deglycase): score 0.30; CTD; 2 papers
- HTRA2 (HtrA serine peptidase 2): score 0.30; CTD; 1 papers
- SLC30A10 (solute carrier family 30 member 10): score 0.30; CTD; 1 papers
- LRRK2 (leucine rich repeat kinase 2): score 0.30; CTD; 3 papers

Disease: Parkinsonism, Juvenile
UMLS: C0752105
